Gene set: golgi transport complex
Species: Homo sapiens
Database: Harmonizome dataset COMPARTMENTS Curated Protein Localization Evidence Scores
Description: A complex of proteins that, in vitro, stimulates intra-Golgi transport; a 13S complex, about 800 kDa in size and consists of at least five polypeptides. In yeast, this complex is called the Sec34/35 complex and is composed of eight subunits (Sec34p, Sec35p, Dor1p, Cod1p, Cod2p, Cod3p, Cod4p, and Cod5p). (Gene Ontology, GO_0017119)
Set type: cellular component
Association: protein-cellular component associations by integrating evidence from manual literature curation
Measurement: association by literature curation

Genes (10):
COG4, COG5, COG6, COG7, COG1, COG2, COG3, COG8, GOLGA3, SCFD1
